# Sparse and thin eyebrow

Organism: Homo sapiens
Source: DisGeNET, all sources
Class: Finding

Score 0.1 to 0.3 (68):
- BRAF (B-Raf proto-oncogene, serine/threonine kinase)
- CDH3 (cadherin 3)
- COL11A1 (collagen type XI alpha 1 chain)
- DSP (desmoplakin)
- EDA (ectodysplasin A)
- EDNRA (endothelin receptor type A)
- FGFR3 (fibroblast growth factor receptor 3)
- GJB2 (gap junction protein beta 2)
- BRF1 (BRF1 general transcription factor IIIB subunit)
- ITGA3 (integrin subunit alpha 3)
- JUP (junction plakoglobin)
- KRT17 (keratin 17)
- LMNA (lamin A/C)
- LSS (lanosterol synthase)
- NF1 (neurofibromin 1)
- PTPN11 (protein tyrosine phosphatase non-receptor type 11)
- NECTIN1 (nectin cell adhesion molecule 1)
- RMRP (RNA component of mitochondrial RNA processing endoribonuclease)
- RPL21 (ribosomal protein L21)
- RPS28 (ribosomal protein S28)
- SNRPE (small nuclear ribonucleoprotein polypeptide E)
- SOS1 (SOS Ras/Rac guanine nucleotide exchange factor 1)
- SOS2 (SOS Ras/Rho guanine nucleotide exchange factor 2)
- ST14 (ST14 transmembrane serine protease matriptase)
- TRPS1 (transcriptional repressor GATA binding 1)
- KDM6A (lysine demethylase 6A)
- KMT2D (lysine methyltransferase 2D)
- NAA10 (N-alpha-acetyltransferase 10, NatA catalytic subunit)
- CNTNAP1 (contactin associated protein 1)
- TP63 (tumor protein p63)
- BANF1 (barrier to autointegration nuclear assembly factor 1)
- CLDN1 (claudin 1)
- CRIPT (CXXC repeat containing interactor of PDZ3 domain)
- CHST3 (carbohydrate sulfotransferase 3)
- HDAC4 (histone deacetylase 4)
- FIG4 (FIG4 phosphoinositide 5-phosphatase)
- LPAR6 (lysophosphatidic acid receptor 6)
- ZMPSTE24 (zinc metallopeptidase STE24)
- EBP (EBP cholestenol delta-isomerase)
- GJB6 (gap junction protein beta 6)
- EDAR (ectodysplasin A receptor)
- SPINK5 (serine peptidase inhibitor Kazal type 5)
- POLR3A (RNA polymerase III subunit A)
- B4GALT7 (beta-1,4-galactosyltransferase 7)
- DOLK (dolichol kinase)
- SIN3A (SIN3 transcription regulator family member A)
- KANK2 (KN motif and ankyrin repeat domains 2)
- KIFBP (kinesin family binding protein)
- MBTPS2 (membrane bound transcription factor peptidase, site 2)
- SOX18 (SRY-box transcription factor 18)
- RIN2 (Ras and Rab interactor 2)
- TMCO1 (transmembrane and coiled-coil domains 1)
- HR (HR lysine demethylase and nuclear receptor corepressor)
- ALX4 (ALX homeobox 4)
- GNPTAB (N-acetylglucosamine-1-phosphate transferase subunits alpha and beta)
- WNT10A (Wnt family member 10A)
- ASXL3 (ASXL transcriptional regulator 3)
- NECTIN4 (nectin cell adhesion molecule 4)
- ANTXR1 (ANTXR cell adhesion molecule 1)
- UBE3B (ubiquitin protein ligase E3B)
- KRT71 (keratin 71)
- TWIST2 (twist family bHLH transcription factor 2)
- KRT74 (keratin 74)
- EDARADD (EDAR associated via death domain)
- DSG4 (desmoglein 4)
- APCDD1 (APC down-regulated 1)
- LIPH (lipase H)
- RNU4ATAC (RNA, U4atac small nuclear)

UMLS: C4282407
